regulation of translation in response to endoplasmic reticulum stress
Drosophila melanogaster, Gene Ontology annotations

Modulation of the frequency, rate or extent of translation as a result of endoplasmic reticulum stress.

Identifier: GO:0036490
Synonyms: regulation of translation in response to ER stress
Parent terms: is a regulation of translation in response to stress; part of response to endoplasmic reticulum stress
Aspect: biological process
Evidence codes: IMP mutant phenotype

Genes annotated directly (2):
- sip3 (septin interacting protein 3): involved in, IMP PMID:25166757
- Xbp1 (X box binding protein-1): involved in, IMP PMID:25166757
